Relations of Homo sapiens TP53BP1 in curated interaction databases, through Pathway Commons

TP53BP1 interacts with AAMP (BioGRID) [PMID 22990118]; ABRAXAS1 (IntAct/BioGRID) [PMID 29656893]; ACAA2 (BioGRID) [PMID 22939629]; ACD (IntAct/BioGRID) [PMID 29656893]; ACR (BioGRID) [PMID 22990118]; ACTB (DIP) [PMID 19433796]; ACTC1 (BioGRID) [PMID 30890647]; ADARB1 (BioGRID) [PMID 32433965]; AEN (IntAct/BioGRID) [PMID 29656893]; AKAP8L (IntAct/BioGRID) [PMID 29656893]; ANAPC1 (BioGRID) [PMID 22990118]; ANAPC10 (BioGRID) [PMID 22990118]; ANAPC16 (BioGRID) [PMID 22990118]; ANAPC2 (BioGRID) [PMID 22990118]; ANAPC4 (BioGRID) [PMID 22990118]; ANAPC5 (BioGRID) [PMID 22990118]; ANAPC7 (BioGRID) [PMID 22990118]; ANKS1A (BioGRID) [PMID 32296183]; ANP32B (IntAct) [PMID 29656893]; ANXA11 (IntAct/BioGRID) [PMID 29656893]; ANXA7 (IntAct/BioGRID) [PMID 29656893]; API5 (IntAct/BioGRID) [PMID 29656893]; ARAP1 (BioGRID) [PMID 21275903]; ARID1A (IntAct/BioGRID) [PMID 29656893]; ARID1B (IntAct/BioGRID) [PMID 29656893].
TP53BP1 interacts with ARID3A (BioGRID) [PMID 22990118]; ARK2N (IntAct/BioGRID) [PMID 29656893]; ARRB1 (BioGRID) [PMID 31506606]; ASH2L (IntAct/DIP/BioGRID) [PMID 17500065, 19433796, 29656893]; ATF1 (IntAct/BioGRID) [PMID 29656893]; ATF2 (BIND) [PMID 15546613]; ATF3 (IntAct/BioGRID) [PMID 29656893]; ATM (IntAct/BioGRID/HPRD) [PMID 11042216, 12447390, 12697768, 15456759, 18996087, 20010693 and 3 more]; ATP1A3 (IntAct) [PMID 32814053]; ATR (IntAct/BioGRID) [PMID 29656893]; ATRIP (IntAct/BioGRID) [PMID 29656893]; AURKAIP1 (IntAct/BioGRID) [PMID 29568061]; BABAM1 (IntAct/BioGRID) [PMID 29656893]; BABAM2 (IntAct/BioGRID) [PMID 29656893]; BAG6 (IntAct) [PMID 32814053]; BARD1 (IntAct/BioGRID) [PMID 29656893]; BCKDK (IntAct/BioGRID) [PMID 24981860]; BCL6 (IntAct/BioGRID) [PMID 32296183]; BEND3 (BioGRID) [PMID 22990118]; BHLHE40 (IntAct/BioGRID) [PMID 29656893]; BIRC5 (BioGRID) [PMID 21852011]; BLM (IntAct/BioGRID/HPRD) [PMID 15364958, 17984114, 29656893, 35831314]; BRCA1 (IntAct/BioGRID) [PMID 12364621, 17525332, 18001824, 21552324, 22884692, 26831064 and 2 more]; BRCA2 (IntAct/BioGRID) [PMID 20010693, 29656893]; BRCC3 (IntAct/BioGRID) [PMID 29656893].
TP53BP1 interacts with BRD4 (BioGRID) [PMID 35987950]; BUB1 (BioGRID) [PMID 25963654]; BUB3 (IntAct/BioGRID) [PMID 29656893]; C10orf55 (IntAct/BioGRID) [PMID 32296183]; CABIN1 (IntAct/BioGRID) [PMID 29656893]; CACYBP (BioGRID) [PMID 22990118]; CAPZA1 (BioGRID) [PMID 22990118]; CAPZB (BioGRID) [PMID 22990118]; CARM1 (IntAct/BioGRID) [PMID 29656893]; CASP6 (IntAct) [PMID 32814053]; CBX3 (BioGRID) [PMID 22990118]; CCDC120 (IntAct/BioGRID) [PMID 32296183]; CCNB1 (BioGRID) [PMID 20126263]; CCNC (IntAct/BioGRID) [PMID 29656893]; CCNT1 (BioGRID) [PMID 22939629]; CD2BP2 (IntAct/BioGRID) [PMID 29656893]; CDC16 (BioGRID) [PMID 22990118]; CDC23 (BioGRID) [PMID 22990118]; CDC27 (BioGRID) [PMID 22990118]; CDK1 (BioGRID) [PMID 20126263, 25607646]; CDK19 (IntAct/BioGRID) [PMID 29656893]; CDK8 (IntAct/BioGRID) [PMID 29568061, 29656893]; CDKN1A (IntAct/BioGRID) [PMID 29656893]; CDKN3 (BioGRID) [PMID 33961781]; CFTR (IntAct/BioGRID) [PMID 26618866, 36012204].
TP53BP1 interacts with CHEK1 (BioGRID) [PMID 15364958, 17984114]; CHEK2 (IntAct/BioGRID) [PMID 17525332]; CIC (BioGRID) [PMID 29844126]; CIRBP (IntAct/BioGRID) [PMID 29656893]; CLASP2 (BioGRID) [PMID 22990118]; CLOCK (IntAct) [PMID 29656893]; COPS5 (BioGRID) [PMID 16187115]; COX4I1 (IntAct/BioGRID) [PMID 29568061]; CPSF6 (IntAct/BioGRID) [PMID 29656893]; CPSF7 (IntAct/BioGRID) [PMID 29656893]; CRB2 (HPRD) [PMID 17190600]; CREB1 (BIND) [PMID 15688015]; CREB5 (IntAct/BioGRID) [PMID 32296183]; CREBBP (IntAct/BioGRID) [PMID 29656893]; CSNK1E (IntAct/BioGRID) [PMID 24981860]; CSTF3 (IntAct/BioGRID) [PMID 29656893]; CT45A3 (IntAct) [PMID 29656893]; CTBP2 (IntAct) [PMID 29656893]; CTC1 (IntAct/BioGRID) [PMID 29656893]; CTSL (BioGRID) [PMID 34709727]; CUX1 (BioGRID) [PMID 22990118]; DAZAP1 (IntAct/BioGRID) [PMID 29656893]; DBR1 (IntAct/BioGRID) [PMID 29656893]; DCLRE1A (BioGRID/HPRD) [PMID 12446782]; DCLRE1C (BIND/HPRD) [PMID 15574327].
TP53BP1 interacts with DDX20 (IntAct/BioGRID) [PMID 29656893]; DDX39B (IntAct/BioGRID) [PMID 29656893]; DDX42 (IntAct/BioGRID) [PMID 29656893]; DDX46 (IntAct/BioGRID) [PMID 29656893]; DEK (BioGRID) [PMID 22990118]; DGCR8 (IntAct/BioGRID) [PMID 29656893]; DHRS7B (BioGRID) [PMID 22990118]; DHX38 (IntAct/BioGRID) [PMID 29656893]; DIS3 (IntAct/BioGRID) [PMID 29656893]; DMWD (IntAct) [PMID 32814053]; DNAJB6 (IntAct/BioGRID) [PMID 32814053, 33957083]; DNAJC7 (BioGRID) [PMID 22990118]; DNALI1 (IntAct) [PMID 32814053]; DNM2 (IntAct) [PMID 32814053]; DNPEP (IntAct/BioGRID) [PMID 29656893]; DPF2 (BioGRID) [PMID 22990118]; DPPA4 (BioGRID) [PMID 26687479]; DPY30 (IntAct/BioGRID) [PMID 29656893]; DYNLL1 (IntAct/BioGRID/HPRD) [PMID 15611139, 20360068, 26496610, 30464262, 33961781, 35271311]; DYNLL2 (BioGRID) [PMID 33961781, 35271311]; E2F1 (BIND/BioGRID) [PMID 8896460, 11799066, 11799067]; E2F4 (BIND/BioGRID) [PMID 9233764, 11799066, 11799067, 15525513, 15782160]; EED (BioGRID) [PMID 24457600]; EGR1 (BioGRID) [PMID 29656893]; EGR3 (IntAct) [PMID 29656893].
TP53BP1 interacts with EIF1B (IntAct) [PMID 17353931]; ELOB (IntAct/BioGRID) [PMID 29656893]; EMSY (IntAct/BioGRID) [PMID 29656893]; ENO1 (BioGRID) [PMID 22658674]; EP300 (BioGRID/HPRD) [PMID 16051665, 29656893]; EP400 (IntAct/BioGRID) [PMID 29656893]; ERCC1 (IntAct/BioGRID) [PMID 29656893]; ERCC3 (IntAct/BioGRID) [PMID 29656893]; ERCC4 (IntAct/BioGRID) [PMID 29656893]; ESR1 (BioGRID) [PMID 27420286]; ESR2 (BioGRID) [PMID 29509190]; ETV6 (IntAct/BioGRID) [PMID 29656893]; EWSR1 (IntAct/BioGRID) [PMID 29656893]; EXOC4 (BioGRID) [PMID 26283729]; EXOSC5 (IntAct/BioGRID) [PMID 29656893]; EZH2 (BioGRID) [PMID 27634302]; EZHIP (IntAct/BioGRID) [PMID 29656893]; FAM98B (IntAct/BioGRID) [PMID 29656893]; FASN (BioGRID) [PMID 22990118]; FBXO22 (IntAct/BioGRID) [PMID 29656893]; FLCN (BioGRID) [PMID 22990118]; FLNA (BioGRID) [PMID 22990118]; FOXK1 (IntAct/BioGRID) [PMID 25609649]; FOXK2 (IntAct/BioGRID) [PMID 25609649]; FUBP1 (IntAct/BioGRID) [PMID 29656893].
TP53BP1 interacts with FUS (IntAct/BioGRID) [PMID 29656893]; GALNTL5 (BioGRID) [PMID 22990118]; GEMIN4 (IntAct/BioGRID) [PMID 29656893]; GTF2H1 (IntAct/BioGRID) [PMID 29656893]; GTF2H2C (IntAct) [PMID 29656893]; GTF2H2C_2 (IntAct) [PMID 29656893]; GTF2H3 (IntAct/BioGRID) [PMID 29656893]; GTF2H4 (IntAct/BioGRID) [PMID 29656893]; GTF2IRD1 (IntAct/BioGRID) [PMID 29656893]; GTF3C1 (IntAct/BioGRID) [PMID 29656893]; GTF3C3 (IntAct/BioGRID) [PMID 29656893]; GTF3C4 (IntAct/BioGRID) [PMID 29656893]; GTF3C5 (IntAct/BioGRID) [PMID 29656893]; H1-6 (IntAct/BioGRID) [PMID 24981860]; H2AC11 (IntAct) [PMID 27462807]; H2AC13 (IntAct) [PMID 27462807]; H2AC15 (IntAct) [PMID 27462807]; H2AC16 (IntAct) [PMID 27462807]; H2AC17 (IntAct) [PMID 27462807]; H2AC4 (BioGRID) [PMID 33022275]; H2AC8 (BioGRID) [PMID 33022275]; H2AX (IntAct/BioGRID/HPRD) [PMID 12447390, 12607005, 12697768, 15364958, 17024177, 18001824 and 11 more]; H2BC10 (IntAct) [PMID 27462807]; H2BC3 (BioGRID) [PMID 27248496]; H2BC4 (IntAct) [PMID 27462807].
TP53BP1 interacts with H2BC6 (IntAct) [PMID 27462807]; H2BC7 (IntAct) [PMID 27462807]; H2BC8 (IntAct) [PMID 27462807]; H3C1 (IntAct/BioGRID) [PMID 16415788, 17190600]; H3C10 (IntAct/BioGRID) [PMID 16415788, 17190600]; H3C11 (IntAct/BioGRID) [PMID 16415788, 17190600]; H3C12 (IntAct/BioGRID) [PMID 16415788, 17190600]; H3C2 (IntAct/BioGRID) [PMID 16415788, 17190600]; H3C3 (IntAct/BioGRID) [PMID 16415788, 17190600]; H3C4 (IntAct/BioGRID) [PMID 16415788, 17190600]; H3C6 (IntAct/BioGRID) [PMID 16415788, 17190600]; H3C7 (IntAct/BioGRID) [PMID 16415788, 17190600]; H3C8 (IntAct/BioGRID) [PMID 16415788, 17190600]; H4C1 (IntAct/DIP/BioGRID) [PMID 16415788, 17190600, 22373579, 23377543, 23760478, 25579814 and 4 more]; H4C11 (IntAct/DIP/BioGRID) [PMID 16415788, 17190600, 22373579, 23377543, 23760478, 25579814 and 4 more]; H4C12 (IntAct/DIP/BioGRID) [PMID 16415788, 17190600, 22373579, 23377543, 23760478, 25579814 and 4 more]; H4C13 (IntAct/DIP/BioGRID) [PMID 16415788, 17190600, 22373579, 23377543, 23760478, 25579814 and 4 more]; H4C14 (IntAct/DIP/BioGRID) [PMID 16415788, 17190600, 22373579, 23377543, 23760478, 25579814 and 4 more]; H4C15 (IntAct/DIP/BioGRID) [PMID 16415788, 17190600, 22373579, 23377543, 23760478, 25579814 and 4 more]; H4C16 (IntAct/DIP/BioGRID) [PMID 16415788, 17190600, 22373579, 23377543, 23760478, 25579814 and 4 more]; H4C2 (IntAct/DIP/BioGRID) [PMID 16415788, 17190600, 22373579, 23377543, 23760478, 25579814 and 4 more]; H4C3 (IntAct/DIP/BioGRID) [PMID 16415788, 17190600, 22373579, 23377543, 23760478, 25579814 and 4 more]; H4C4 (IntAct/DIP/BioGRID) [PMID 16415788, 17190600, 22373579, 23377543, 23760478, 25579814 and 4 more]; H4C5 (IntAct/DIP/BioGRID) [PMID 16415788, 17190600, 22373579, 23377543, 23760478, 25579814 and 4 more]; H4C6 (IntAct/DIP/BioGRID) [PMID 16415788, 17190600, 22373579, 23377543, 23760478, 25579814 and 4 more].
TP53BP1 interacts with H4C8 (IntAct/DIP/BioGRID) [PMID 16415788, 17190600, 22373579, 23377543, 23760478, 25579814 and 4 more]; H4C9 (IntAct/DIP/BioGRID) [PMID 16415788, 17190600, 22373579, 23377543, 23760478, 25579814 and 4 more]; HAT1 (BioGRID) [PMID 22990118]; HDAC4 (BioGRID) [PMID 12668657, 31040226]; HEXIM1 (IntAct/BioGRID) [PMID 29656893]; HGS (IntAct/BioGRID) [PMID 32296183]; HIRA (IntAct/BioGRID) [PMID 29656893]; HMBOX1 (IntAct/BioGRID) [PMID 29656893]; HNRNPA1 (IntAct) [PMID 29656893]; HNRNPA2B1 (IntAct/BioGRID) [PMID 29656893]; HNRNPAB (IntAct/BioGRID) [PMID 29656893]; HNRNPD (IntAct/BioGRID) [PMID 29656893]; HNRNPDL (IntAct/BioGRID) [PMID 29656893]; HNRNPUL1 (IntAct/BioGRID) [PMID 29656893]; HSPA1A (IntAct/BioGRID) [PMID 29656893, 32687490]; HSPA1B (BioGRID) [PMID 29656893, 32687490]; HSPA7 (BioGRID) [PMID 29656893, 32687490]; HSPA8 (BioGRID) [PMID 32687490]; HSPD1 (IntAct) [PMID 32814053]; HUS1 (IntAct/BioGRID) [PMID 29656893]; IFI16 (IntAct/BioGRID/HPRD) [PMID 8910340, 29656893]; ILF2 (IntAct/BioGRID) [PMID 29656893]; ILF3 (IntAct/BioGRID) [PMID 29656893]; INTS13 (IntAct/BioGRID) [PMID 29656893]; INTS14 (IntAct/BioGRID) [PMID 29656893].
TP53BP1 interacts with INTS3 (IntAct/BioGRID) [PMID 29656893]; INTS9 (IntAct/BioGRID) [PMID 29656893]; JMJD1C (IntAct/BioGRID) [PMID 29656893]; JUN (BIND) [PMID 15546613, 15688015]; JUND (BIND) [PMID 15688015]; KAT2A (IntAct/BioGRID) [PMID 29656893]; KAT8 (BioGRID) [PMID 24953651]; KDM1A (BioGRID) [PMID 25999347]; KDM2A (BioGRID) [PMID 29662616]; KDM6A (DIP) [PMID 19433796]; KHSRP (IntAct/BioGRID) [PMID 29656893]; KIFAP3 (BioGRID) [PMID 20081839]; KLF11 (IntAct) [PMID 32814053]; KLHDC7B (IntAct/BioGRID) [PMID 32296183]; KMT2B (IntAct/DIP) [PMID 19433796]; KMT2C (DIP) [PMID 19433796]; KMT5A (BioGRID) [PMID 21035370]; KPNA1 (BioGRID) [PMID 22990118]; KPNA3 (BioGRID) [PMID 22990118]; KPNB1 (BioGRID) [PMID 22990118]; LAMP2 (IntAct) [PMID 32814053]; LIG4 (BioGRID) [PMID 22990118]; LMNA (BioGRID) [PMID 28255090]; LRPAP1 (IntAct/BioGRID) [PMID 24981860]; LRRK2 (IntAct) [PMID 23075850].
TP53BP1 interacts with LSM3 (IntAct/BioGRID) [PMID 29656893]; LSM4 (IntAct/BioGRID) [PMID 29656893]; MAD2L2 (IntAct/BioGRID) [PMID 29160738, 29656893]; MAP1LC3A (BioGRID) [PMID 24067654]; MAP3K13 (IntAct/BioGRID) [PMID 32707033]; MAPK1 (BioGRID) [PMID 22990118]; MAPK3 (BioGRID) [PMID 22990118]; MAPT (IntAct) [PMID 26402096]; MAU2 (IntAct/BioGRID) [PMID 29656893]; MBNL1 (IntAct/BioGRID) [PMID 29656893]; MCM6 (BioGRID) [PMID 22990118]; MCPH1 (BioGRID) [PMID 16872911]; MDC1 (IntAct/BioGRID/HPRD) [PMID 12607005, 17925396, 18986980, 29656893, 30179224, 35831314]; MDN1 (IntAct/BioGRID) [PMID 29656893]; MECOM (BioGRID) [PMID 23858473]; MED1 (IntAct/BioGRID) [PMID 29656893]; MED10 (IntAct/BioGRID) [PMID 29656893]; MED12 (IntAct/BioGRID) [PMID 29656893]; MED13 (IntAct/BioGRID) [PMID 29656893]; MED13L (IntAct/BioGRID) [PMID 29656893]; MED14 (IntAct/BioGRID) [PMID 29656893]; MED15 (IntAct/BioGRID) [PMID 29656893]; MED17 (IntAct/BioGRID) [PMID 29656893]; MED18 (IntAct/BioGRID) [PMID 29656893]; MED20 (IntAct/BioGRID) [PMID 29656893].
TP53BP1 interacts with MED22 (IntAct/BioGRID) [PMID 29656893]; MED25 (IntAct/BioGRID) [PMID 29656893]; MED27 (IntAct/BioGRID) [PMID 29656893]; MED30 (IntAct/BioGRID) [PMID 29656893]; MED31 (IntAct/BioGRID) [PMID 29656893]; MED4 (IntAct/BioGRID) [PMID 29656893]; MED6 (IntAct/BioGRID) [PMID 29656893]; MED7 (IntAct/BioGRID) [PMID 29656893]; MED8 (IntAct/BioGRID) [PMID 29656893]; MED9 (IntAct/BioGRID) [PMID 29656893]; MEF2A (IntAct/BioGRID) [PMID 35140242]; MEOX2 (IntAct/BioGRID) [PMID 25416956]; METTL1 (IntAct/BioGRID) [PMID 24981860]; MGST3 (IntAct/BioGRID) [PMID 29568061]; MNAT1 (IntAct/BioGRID) [PMID 29656893]; MORC3 (IntAct/BioGRID) [PMID 29656893]; MOV10 (BioGRID) [PMID 22658674]; MRE11 (IntAct/BioGRID) [PMID 17500065, 29656893, 35831314]; MRPS7 (IntAct/BioGRID) [PMID 28514442, 33961781]; MSANTD3 (IntAct/BioGRID) [PMID 29656893]; MSL1 (IntAct/BioGRID) [PMID 19650074, 29656893]; MTA2 (BioGRID) [PMID 22990118]; MUS81 (IntAct/BioGRID) [PMID 29656893]; MYC (IntAct/BioGRID) [PMID 20195357, 29467282, 29656893, 36424410]; MYL12A (BioGRID) [PMID 22990118].
TP53BP1 interacts with NAA40 (BioGRID) [PMID 33916271]; NANOG (BioGRID) [PMID 26687479]; NBN (IntAct/BioGRID) [PMID 17500065, 20010693, 20081839, 29656893, 35831314]; NCOA3 (BioGRID) [PMID 21914189]; NCOA6 (IntAct/DIP) [PMID 19433796]; NCOR2 (IntAct) [PMID 29656893]; NEK1 (BIND/IntAct/BioGRID/HPRD) [PMID 14690447]; NELFB (IntAct/BioGRID) [PMID 29656893]; NFATC2 (BioGRID) [PMID 27637333]; NFIC (IntAct/BioGRID) [PMID 29656893]; NFKB1 (BioGRID/HPRD) [PMID 10646849]; NONO (IntAct/BioGRID) [PMID 29656893]; NOSIP (IntAct/BioGRID) [PMID 29656893]; NOVA1 (IntAct) [PMID 29656893]; NPLOC4 (BioGRID) [PMID 34144977]; NR2C1 (IntAct/BioGRID) [PMID 29656893]; NR2C2 (IntAct/BioGRID) [PMID 29656893]; NR3C1 (DIP) [PMID 11320256, 11562347]; NSMCE1 (IntAct/BioGRID) [PMID 29656893]; NSMCE3 (IntAct/BioGRID) [PMID 29656893]; NSMCE4A (IntAct) [PMID 29656893]; NSUN2 (IntAct/BioGRID) [PMID 29656893]; NUDC (BioGRID) [PMID 22990118]; NUDT16 (BioGRID) [PMID 31911551]; NUDT16L1 (IntAct/BioGRID) [PMID 28213517, 28241136, 28514442, 31911551, 33961781].
TP53BP1 interacts with NUDT21 (IntAct/BioGRID) [PMID 29656893]; NUMA1 (BioGRID) [PMID 22990118]; NUP107 (BioGRID) [PMID 22939629]; NUP50 (IntAct/BioGRID) [PMID 26186194, 28514442, 34079125]; NXF1 (BioGRID) [PMID 22658674]; OGT (IntAct/BioGRID) [PMID 29656893]; OXER1 (IntAct/BioGRID) [PMID 32296183]; PAICS (BioGRID) [PMID 22990118]; PARN (IntAct/BioGRID) [PMID 29656893]; PARP1 (BioGRID) [PMID 31911551, 35013556]; PAXIP1 (IntAct/DIP/BioGRID/HPRD) [PMID 14576432, 15456759, 17500065, 17925232, 19433796, 26344197 and 2 more]; PCGF1 (BioGRID) [PMID 26687479]; PCMT1 (BioGRID) [PMID 22990118]; PCNT (BioGRID) [PMID 22990118]; PECAM1 (IntAct) [PMID 32814053]; PELI1 (BioGRID) [PMID 30987826]; PELO (BioGRID) [PMID 22990118]; PFN1 (BioGRID) [PMID 33596420]; PHF6 (IntAct/BioGRID) [PMID 24981860]; PIAS1 (IntAct) [PMID 29656893]; PIAS3 (IntAct/BioGRID) [PMID 29656893]; PIAS4 (BioGRID) [PMID 20016603]; PIK3CB (IntAct/BioGRID) [PMID 32707033]; PIP4K2A (IntAct/BioGRID) [PMID 24981860]; PITX1 (IntAct/BioGRID) [PMID 32296183].
TP53BP1 interacts with PLD1 (IntAct) [PMID 32814053]; PLGRKT (IntAct/BioGRID) [PMID 29568061]; PLK1 (IntAct/DIP/BioGRID) [PMID 20126263, 25607646, 25659891, 26291670, 32707033]; PML (IntAct/BioGRID) [PMID 29656893, 31009828]; PNKP (IntAct) [PMID 21637298]; POLR1C (BioGRID) [PMID 26344197]; POLR2A (BIND) [PMID 15899964]; POMT1 (IntAct) [PMID 29656893]; POT1 (BioGRID) [PMID 29656893]; POU5F1 (BioGRID) [PMID 26687479]; POU6F2 (IntAct/BioGRID) [PMID 32296183]; PPM1G (IntAct/BioGRID) [PMID 29656893]; PPP1R10 (IntAct/BioGRID) [PMID 29656893]; PPP1R8 (IntAct/BioGRID) [PMID 29656893]; PPP5C (BioGRID) [PMID 19176521]; PRAME (IntAct/BioGRID) [PMID 29656893]; PRCC (IntAct/BioGRID) [PMID 29656893]; PRPF38A (IntAct/BioGRID) [PMID 27173435]; PRPF40A (IntAct) [PMID 32814053]; PRR12 (IntAct/BioGRID) [PMID 29656893]; PSMC1 (IntAct/BioGRID) [PMID 29656893]; PSMC3 (IntAct/BioGRID) [PMID 29656893]; PSMC4 (IntAct/BioGRID) [PMID 29656893]; PSMC5 (BioGRID) [PMID 22990118]; PSMD13 (IntAct/BioGRID) [PMID 29656893].
TP53BP1 interacts with PSMD14 (IntAct/BioGRID) [PMID 29656893]; PSMD2 (IntAct/BioGRID) [PMID 29656893]; PSMD4 (IntAct/BioGRID) [PMID 29656893]; PSMD6 (IntAct/BioGRID) [PMID 29656893]; PSMD8 (BioGRID) [PMID 22990118]; PSME3 (IntAct/BioGRID) [PMID 29656893]; PSPC1 (IntAct/BioGRID) [PMID 29656893]; PTEN (BioGRID) [PMID 31217297]; PTGS1 (IntAct) [PMID 29656893]; PTGS2 (BioGRID) [PMID 29656893]; PTPN9 (BioGRID) [PMID 22990118]; RACK1 (BioGRID) [PMID 22990118]; RAD1 (IntAct/BioGRID) [PMID 29656893]; RAD18 (IntAct/BioGRID) [PMID 19228710, 29656893]; RAD50 (IntAct/BioGRID) [PMID 17500065, 20010693, 29656893, 35831314]; RAD51 (BioGRID) [PMID 17984114]; RAD52 (IntAct/BioGRID) [PMID 29656893]; RAD54L2 (IntAct/BioGRID) [PMID 29656893]; RAD9A (IntAct/BioGRID) [PMID 29656893]; RAMAC (IntAct/BioGRID) [PMID 29656893]; RAN (IntAct) [PMID 32814053]; RB1CC1 (BioGRID) [PMID 34226595]; RBBP5 (IntAct/DIP) [PMID 17500065, 19433796]; RBL1 (BioGRID) [PMID 9233764]; RBL2 (BIND/BioGRID) [PMID 9233764, 15525513].
TP53BP1 interacts with RBM10 (IntAct/BioGRID) [PMID 29656893]; RBM26 (IntAct) [PMID 29656893]; RBM5 (IntAct/BioGRID) [PMID 29656893]; RCOR1 (BioGRID) [PMID 22990118]; RECQL (IntAct/BioGRID) [PMID 29656893]; RECQL5 (IntAct/BioGRID) [PMID 29656893]; RELA (HPRD) [PMID 10646849]; RFC2 (BioGRID) [PMID 22990118]; RFX1 (BioGRID) [PMID 29656893]; RFX2 (IntAct) [PMID 29656893]; RHNO1 (IntAct/BioGRID) [PMID 29656893]; RIF1 (IntAct/BioGRID) [PMID 29203878, 29234018, 29656893]; RIGI (BioGRID) [PMID 32513696]; RNF168 (IntAct/BioGRID) [PMID 20016603, 21552324, 22884692, 25999347, 29499138, 29656893 and 1 more]; RNF169 (IntAct/BioGRID) [PMID 29656893]; RNF4 (BioGRID) [PMID 29180619]; RNF8 (IntAct/BioGRID) [PMID 18001825, 20016603, 20075863, 29499138]; RNGTT (IntAct/BioGRID) [PMID 29656893]; RNMT (IntAct/BioGRID) [PMID 29656893]; RPA1 (IntAct/BioGRID) [PMID 15856006, 29656893, 35831314]; RPA2 (BIND/IntAct/BioGRID) [PMID 15856006, 29656893, 35831314]; RPS21 (IntAct/BioGRID) [PMID 24981860]; RPS6KA5 (IntAct/BioGRID) [PMID 32707033]; RSF1 (BioGRID) [PMID 35831314]; RUVBL1 (BioGRID) [PMID 35831314].
TP53BP1 interacts with SAFB (BioGRID) [PMID 22990118]; SAGE1 (IntAct/BioGRID) [PMID 29656893]; SAP130 (IntAct/BioGRID) [PMID 29656893]; SARDH (IntAct) [PMID 29656893]; SCAI (BioGRID) [PMID 28700933]; SDHB (BioGRID) [PMID 22990118]; SETD1A (IntAct/BioGRID) [PMID 29656893, 31076518]; SETX (IntAct/BioGRID) [PMID 29656893]; SF3B1 (IntAct/BioGRID) [PMID 29656893]; SFPQ (IntAct/BioGRID) [PMID 29656893]; SFXN1 (IntAct/BioGRID) [PMID 29568061]; SGF29 (IntAct/BioGRID) [PMID 29656893]; SHLD1 (BioGRID) [PMID 30022168]; SHLD2 (IntAct) [PMID 29789392]; SHLD3 (IntAct) [PMID 29656893]; SHMT2 (BioGRID) [PMID 22658674]; SIN3A (IntAct/BioGRID) [PMID 29656893]; SIRT3 (BioGRID) [PMID 29136592]; SIRT6 (BioGRID) [PMID 34244565]; SIRT7 (BioGRID) [PMID 22586326]; SKA3 (BioGRID) [PMID 33106477]; SLFN11 (BioGRID) [PMID 33536335]; SLFN12L (IntAct) [PMID 29656893]; SLIT2 (IntAct/BioGRID) [PMID 24981860]; SLX4 (IntAct/BioGRID) [PMID 29656893].
TP53BP1 interacts with SLX4IP (IntAct/BioGRID) [PMID 29656893]; SMARCB1 (IntAct/BioGRID) [PMID 29656893]; SMARCC1 (BioGRID) [PMID 29656893]; SMARCC2 (IntAct/BioGRID) [PMID 29656893]; SMARCD1 (IntAct/BioGRID) [PMID 22990118, 29656893]; SMARCD2 (BioGRID) [PMID 29656893]; SMARCD3 (IntAct) [PMID 29656893]; SMARCE1 (IntAct/BioGRID) [PMID 29656893]; SMC1A (BioGRID) [PMID 35831314]; SMC5 (IntAct/BioGRID) [PMID 29656893]; SMC6 (IntAct/BioGRID) [PMID 26496610, 29656893]; SMN1 (IntAct/BioGRID) [PMID 29656893]; SMN2 (IntAct/BioGRID) [PMID 29656893]; SNAPC1 (IntAct/BioGRID) [PMID 29656893]; SNRPA (IntAct) [PMID 29656893]; SP100 (IntAct) [PMID 29656893]; SP110 (IntAct/BioGRID) [PMID 29656893]; SPAG9 (BioGRID) [PMID 22990118]; SPANXB1 (IntAct) [PMID 29656893]; SPDL1 (BioGRID) [PMID 30258100]; SPG11 (IntAct); SPOP (BioGRID) [PMID 34144977]; SPRED1 (IntAct) [PMID 32814053]; SPRR2E (IntAct/BioGRID) [PMID 24981860]; SRRT (IntAct/BioGRID) [PMID 29656893].
TP53BP1 interacts with SRSF1 (BioGRID) [PMID 22990118]; SS18L1 (IntAct/BioGRID) [PMID 29656893]; STK16 (IntAct/BioGRID) [PMID 32707033]; STN1 (IntAct/BioGRID) [PMID 29656893]; STRAP (BioGRID) [PMID 22990118]; SUB1 (BioGRID) [PMID 26344197]; SUMO1 (IntAct/DIP/BioGRID) [PMID 20016603, 29656893]; SUMO2 (IntAct/BioGRID) [PMID 19394292, 29656893, 32786267]; SUN2 (BioGRID) [PMID 22990118]; TADA1 (IntAct/BioGRID) [PMID 29656893]; TADA3 (IntAct/BioGRID) [PMID 29656893]; TAF1 (BIND) [PMID 15899964, 15988478]; TAF10 (IntAct/BioGRID) [PMID 29656893]; TAF15 (IntAct/BioGRID) [PMID 29656893]; TAF5L (IntAct/BioGRID) [PMID 29656893]; TAF6L (IntAct/BioGRID) [PMID 29656893]; TBC1D10B (BioGRID) [PMID 35831314]; TCF12 (IntAct/BioGRID) [PMID 29656893]; TEC (IntAct/BioGRID) [PMID 32707033]; TERF1 (IntAct/BioGRID) [PMID 29656893]; TERF2 (IntAct/BioGRID) [PMID 21824286, 29656893]; TEX10 (IntAct/BioGRID) [PMID 29656893]; TFDP1 (BioGRID) [PMID 8896460]; THAP10 (IntAct/BioGRID) [PMID 26186194, 28514442]; THOC2 (IntAct/BioGRID) [PMID 29656893].
TP53BP1 interacts with THOC7 (IntAct/BioGRID) [PMID 29656893]; TINF2 (IntAct/BioGRID) [PMID 29656893]; TIPARP (BioGRID) [PMID 35439318]; TLK1 (IntAct/BioGRID) [PMID 29656893]; TLX3 (IntAct/BioGRID) [PMID 32296183]; TMA16 (IntAct/BioGRID) [PMID 24981860]; TMPO (BioGRID) [PMID 22990118]; TNRC6A (BioGRID) [PMID 28813667]; TOLLIP (BioGRID) [PMID 33545068]; TOP1 (IntAct) [PMID 29656893]; TOP3B (BioGRID) [PMID 34709727]; TOPBP1 (IntAct/BioGRID) [PMID 11756551, 20871591, 29656893]; TOPORS (IntAct/BioGRID) [PMID 29656893]; TP53 (BIND/IntAct/DIP/BioGRID/HPRD) [PMID 8016121, 11877378, 12110597, 12351827, 14978302, 14985081 and 15 more]; TP53I3 (BioGRID) [PMID 20023697]; TP53RK (IntAct/BioGRID) [PMID 32707033]; TP73 (BioGRID) [PMID 22990118]; TRIM14 (BioGRID) [PMID 29053956]; TRIM22 (IntAct/BioGRID) [PMID 29656893]; TRIM28 (IntAct/BioGRID) [PMID 25905708, 29656893, 29955894]; TRIM33 (IntAct/BioGRID) [PMID 29656893]; TRIM67 (BioGRID) [PMID 36215168]; TRMT1L (IntAct/BioGRID) [PMID 29656893]; TRMT2A (IntAct/BioGRID) [PMID 29656893]; TRPS1 (BioGRID) [PMID 22990118].
TP53BP1 interacts with TSPYL1 (IntAct/BioGRID) [PMID 29656893]; U2AF2 (BioGRID) [PMID 35831314]; UBAP2 (IntAct/BioGRID) [PMID 32296183]; UBB (IntAct) [PMID 27462807]; UBC (BioGRID) [PMID 25607646]; UBE2I (IntAct/BioGRID) [PMID 20016603, 29656893]; UBE2K (IntAct) [PMID 32814053]; UBE2L3 (BioGRID) [PMID 25422456]; UBE4A (BioGRID) [PMID 29499138]; UBR5 (IntAct/BioGRID) [PMID 29656893]; UGGT1 (BioGRID) [PMID 22990118]; UIMC1 (IntAct/BioGRID) [PMID 22884692, 29656893]; UPP1 (IntAct/BioGRID) [PMID 29656893]; USP28 (IntAct/BioGRID/HPRD) [PMID 16901786, 19615732, 27546791, 29656893, 33606978]; USP3 (IntAct/BioGRID) [PMID 29656893]; USP34 (IntAct/BioGRID) [PMID 29656893]; UTY (DIP) [PMID 19433796]; VAC14 (IntAct/BioGRID) [PMID 25416956, 32296183]; VAMP1 (IntAct) [PMID 32814053]; VCP (IntAct/BioGRID) [PMID 23383273, 29656893, 34144977]; VIM (IntAct) [PMID 32814053]; VIRMA (BioGRID) [PMID 29507755]; VRK1 (IntAct) [PMID 22621922]; VWF (IntAct) [PMID 32814053]; WDR26 (IntAct/BioGRID) [PMID 29656893].
TP53BP1 interacts with WDR5 (DIP) [PMID 19433796]; WRNIP1 (IntAct/BioGRID) [PMID 29656893]; WTAP (IntAct/BioGRID) [PMID 29656893]; XRCC1 (IntAct) [PMID 29656893]; XRCC5 (BioGRID) [PMID 22990118, 35831314]; XRCC6 (IntAct/BioGRID) [PMID 22990118, 29656893, 35831314]; YWHAZ (BioGRID) [PMID 22990118]; YY1 (IntAct) [PMID 29656893]; ZBTB10 (BioGRID) [PMID 22990118]; ZBTB2 (IntAct/BioGRID) [PMID 29656893]; ZBTB25 (IntAct/BioGRID) [PMID 29656893]; ZBTB48 (IntAct/BioGRID) [PMID 29656893]; ZBTB9 (IntAct/BioGRID) [PMID 29656893]; ZC3H4 (IntAct/BioGRID) [PMID 29656893]; ZDHHC5 (IntAct) [PMID 31402609]; ZEB1 (IntAct/BioGRID) [PMID 29656893]; ZFC3H1 (IntAct/BioGRID) [PMID 29656893]; ZFR (IntAct/BioGRID) [PMID 29656893]; ZHX2 (IntAct/BioGRID) [PMID 29656893]; ZIC4 (IntAct) [PMID 29656893]; ZNF106 (IntAct) [PMID 29656893]; ZNF207 (IntAct/BioGRID) [PMID 29656893]; ZNF316 (BioGRID) [PMID 29656893]; ZNF451 (IntAct/BioGRID) [PMID 29656893]; ZNF609 (IntAct/BioGRID) [PMID 29656893].
TP53BP1 interacts with ZNF827 (IntAct/BioGRID) [PMID 29656893]; ZNHIT1 (IntAct) [PMID 17380123]; ZZZ3 (IntAct/BioGRID) [PMID 29656893].
TP53BP1 is in a complex with BLM (CORUM) [PMID 17500065]; H2AX (CORUM) [PMID 12607005]; MDC1 (CORUM) [PMID 12607005]; MRE11 (CORUM) [PMID 17500065]; NBN (CORUM) [PMID 17500065]; PAXIP1 (CORUM) [PMID 17500065]; RAD50 (CORUM) [PMID 17500065]; RPA1 (CORUM) [PMID 15856006]; RPA2 (CORUM) [PMID 15856006]; SMC1A (CORUM) [PMID 12607005]; XRCC5 (CORUM) [PMID 15856006]; XRCC6 (CORUM) [PMID 15856006].